# abnormal biliary tract morphology

Organism: Mus musculus
Source: Mouse Genome Informatics, Mammalian Phenotype annotations of single-gene genotypes

any structural anomaly of the gall bladder or its bile ducts

Genes whose perturbation gives this phenotype (5):
- Xylt2 (xylosyltransferase II): Xylt2<tm1Meh>/Xylt2<tm1Meh> PMID:17517600
- Onecut1 (one cut domain, family member 1): Onecut1<tm1Flem>/Onecut1<tm1Flem> PMID:11934848
- Invs (inversin): Invs<inv>/Invs<inv> PMID:9771707
- Dnah11 (dynein, axonemal, heavy chain 11): Dnah11<b2b1775Clo>/Dnah11<b2b1775Clo>
- Pkhd1 (polycystic kidney and hepatic disease 1): Pkhd1<cyli>/Pkhd1<cyli> PMID:37584738

Further genes annotated to more specific terms (123):
Abcb4, Soat2, Afdn, Cand1, Muc1, Cys1, Slc27a5, Tent4a, Klb, Neurl4, Pon3, Lztfl1, Ift88, Akt1, Itch, Spta1, Ncf1, Pou2af2, Cyp7a1, Pex2, Foxm1, Slc15a5, Cyp11a1, Tprg1, Cyp27a1,
Mybphl, Shh, Auts2, Chd2, Frem1, Foxf1, B9d1, Pdx1, Cbx6, Pebp1, Acox2, Xpnpep1, Cdk5rap3, Sox7, Amacr, Rnf208, Cyp2c70, Celf4, Dzip1l, Acadl, Notch2, Capza2, Pkd1, Map3k14, Jag1,
Sox17, Slc10a1, Plcb4, Ank1, Chuk, Rbbp4, Rpgrip1l, Brd2, Gas2l2, Pex1, Anks6, Coro1c, Lrrc17, Vti1b, Prmt7, Stard10, Sult1a1, Pth1r, Jchain, Gpbar1, Abcd3, Slc10a2, Sav1, Rnf5, Cftr,
Cckar, Blvra, Shank1, Lrrtm2, Relb, Aim2, Bicc1, Rtn4rl1, Nr1h4, Psph, Shisal1, Zmynd11, Abcc2, Sik3, Actn4, Traf6, Apoc1, Tmcc2, Onecut2, Hlx, Stard4, Mks1, Tent5c, Wwox, Pctp,
Hes1, Sh3pxd2a, Arl3, Pkd2, Ldlr, Syt1, Rala, Trappc9, Sox4, Pzp2, Ehbp1l1, Jun, Tnip1, Morc2a, Sack1h, Dennd1a, Ugt1a2, Asic3, Gucy1b1, Ndfip1, Thbs1, Evc2, 4930524B15Rik

Identifier: MP:0005083
Parent terms: is a abnormal hepatobiliary system morphology
Child terms with annotated genes: gallstones (11); abnormal bile duct morphology (62); abnormal gallbladder morphology (74)
